# PMC6640647 F2

Organism: Homo sapiens
Source: Enrichr library PFOCR Pathways 2023
Set type: genes read from a pathway figure of a published paper
Resource: https://pfocr.wikipathways.org/

Genes (12):
SMAD6, NODAL, SMAD7, MYC, BMP2, SMAD5, SMAD1, SMAD2, SMAD3, SMAD4, MTOR, CDK2

Study: PMC6640647
